negative regulation of transcription from RNA polymerase II promoter (GO:0000122)
Drosophila melanogaster, FlyEnrichr library GO Biological Process 2018

Set type: genes annotated to a Gene Ontology biological process

Genes (140):
ab abo Antp aop arm asf1 B-H1 B-H2 bi bowl brk Brms1 btd cbt CG1024 CG10959 CG11398 CG12071 CG12299 CG1233 CG12605 CG14220 CG1663 CG17568 CG1965
CG2120 CG3065 CG3815 CG3847 CG42741 CG43347 CG4360 CG43689 CG45071 CG4872 CG6220 CG7368 CG7987 CG9932 Chi Clk Coop CoRest CREG ct CtBP cwo Cyp40 D dar1
Dfd Dif dl dlg1 dpn dve E(spl)m7-HLH E(spl)mbeta-HLH EcR Eip75B esc escl esg eyg fkh foxo ftz gro gt hb HP1b Hr3 hry indra jing
Jra klu kni Kr l(3)mbt lin-52 lz Max MEP-1 Mi-2 mid mip120 mip130 N NC2alpha NELF-B NfI Noc2 Nulp1 Oamb odd ovo pad per Phs
pnr polybromo pros Rbf RecQ5 retn rhi rn salr sbb scrib scrt sens seq simj Sin3A slou Smr sna sob Sox15 spt4 ss stc Su(H)
Su(var)3-3 sug tgo TH1 tim toe Ubx uri ush Vsx1 Vsx2 wuc zfh1 zfh2 Zif
